gga-miR-1615
Gallus gallus, miRDB v6.0

Method: targets predicted by MirTarget, scored from 50 to 100; a score above 80 is most likely real

Predicted targets, score 80 to 90 (85):
SIX5 CIPC SMTNL2 DPYSL2 PDE7B DSG4 YOD1 ANKS1A RIMS4 ETV5 SEMA4D GNG2 TP53INP1 CSNK1D C2orf72 RBMS3 BOC PAIP2B PRCC TMEM163 NAA50 HBZ PPP4R2 ATL2 CD72
PPME1 RGS14 NFASC FNIP2 UBE4B STX2 PFN2 HLCS RRP1B URM1 SLC45A4 GAS1 NTNG1 RAD21 GPR39 WNT2 CA10 BCL11A TRIM29 KCNH8 DIXDC1 CCNY EEF1A1 CYP2J19 ERBB4
DUSP27 ADAMDEC1 SETBP1 ANGPTL5 NDRG1 KLHL25 LOC422151 GALNT11 CHP1 STX16 SUDS3 CD99 TMEM170B ZBTB46 SBDS MTMR9 DOT1L HNF1A LOC101748456 DUSP8 TFDP1 RMDN2 CCDC85C MPZL3 CLDN5
WDR26 SRPK1 CACNB2 VCAM1 ACVR1B LIMA1 LRFN2 CCNDBP1 ATPAF2 INSR

Predicted targets, score 90 to 100 (39):
- ZBTB21 (zinc finger and BTB domain containing 21)
- EZH2 (enhancer of zeste 2 polycomb repressive complex 2 subunit)
- PELI2 (pellino E3 ubiquitin protein ligase family member 2)
- CSMD2 (CUB and Sushi multiple domains 2)
- ASB1 (ankyrin repeat and SOCS box containing 1)
- PPP1R9A (protein phosphatase 1 regulatory subunit 9A)
- OLFM1 (olfactomedin 1)
- DNAJB12 (DnaJ heat shock protein family (Hsp40) member B12)
- CDK6 (cyclin dependent kinase 6)
- RASA3 (RAS p21 protein activator 3)
- TMEM184B (transmembrane protein 184B)
- DOK7 (docking protein 7)
- MARCHF3 (membrane associated ring-CH-type finger 3)
- SOCS6 (suppressor of cytokine signaling 6)
- C2orf69 (C2orf69 homolog)
- RAPGEF6 (Rap guanine nucleotide exchange factor 6)
- RAB33B (RAB33B, member RAS oncogene family)
- NCAM1 (neural cell adhesion molecule 1)
- MT4 (metallothionein 4)
- ZHX3 (zinc fingers and homeoboxes 3)
- TSPAN17 (tetraspanin 17)
- ITGB3BP (integrin subunit beta 3 binding protein)
- RPRD1B (regulation of nuclear pre-mRNA domain containing 1B)
- KCNQ2 (potassium voltage-gated channel subfamily Q member 2)
- MTFR1L (mitochondrial fission regulator 1 like)
- CNIH4 (cornichon family AMPA receptor auxiliary protein 4)
- TOM1 (target of myb1 membrane trafficking protein)
- TMEM150C (transmembrane protein 150C)
- LIN28B (lin-28 homolog B)
- TRMT13 (tRNA methyltransferase 13 homolog)
- RAB7A (RAB7A, member RAS oncogene family)
- SYNJ1 (synaptojanin 1)
- GUSB (glucuronidase beta)
- NIT2 (nitrilase family member 2)
- CABLES2 (Cdk5 and Abl enzyme substrate 2)
- RBBP4 (RB binding protein 4, chromatin remodeling factor)
- CCDC43 (coiled-coil domain containing 43)
- PON1 (paraoxonase 1)
- CRY2 (cryptochrome circadian regulator 2)

Transcript models since retired from RefSeq, score 80 or more (55):
XM_003641130 XM_004935375 XM_004936967 XM_004938249 XM_004945196 XM_004947099 XM_004947100 XM_004947102 XM_015273682 XM_015275131 XM_015275154 XM_015275156 XM_015278347 XM_015278348 XM_015278349 XM_015279986 XM_015280258 XM_015280259 XM_015280261 XM_015280262 XM_015280263 XM_015280264 XM_015280412 XM_015280439 XM_015281234
XM_015281938 XM_015282141 XM_015283910 XM_015284763 XM_015285273 XM_015290817 XM_015292274 XM_015294239 XM_015295253 XM_015296211 XM_015296635 XM_015296636 XM_015296637 XM_015296639 XM_015298163 XM_015298904 XM_015298905 XM_015298907 XM_015298908 XM_015298909 XM_015298910 XM_015298911 XM_015298912 XM_015300095 XM_015301124
XM_414944 XM_415281 XM_415932 XM_418494 XM_425086
